Organism: Gallus gallus
Source: miRDB v6.0
Method: targets predicted by MirTarget, scored from 50 to 100; a score above 80 is most likely real

Predicted targets, score 80 to 90 (9):
DPT NR2E1 MATN4 PCMT1 NAA15 WWC2 KDM1B CTCF CHD1L

Transcript models since retired from RefSeq, score 80 or more (4):
- XM_015279120
- XM_015284116
- XM_015293355
- XM_414379

microRNA: gga-miR-1800
